Organism: Rattus norvegicus
Source: Alliance of Genome Resources disease annotations
Evidence codes: IEA electronic annotation

Associated genes (4):
- Acp1 (acid phosphatase 1): implicated via orthology, IEA based on ACP1 (Hsa)
- Ar (androgen receptor): implicated via orthology, IEA based on AR (Hsa)
- Drd4 (dopamine receptor D4): implicated via orthology, IEA based on DRD4 (Hsa)
- Htr1b (5-hydroxytryptamine receptor 1B): implicated via orthology, IEA based on HTR1B (Hsa)

Disease: conduct disorder
A specific developmental disorder marked by a pattern of repetitive behavior wherein the rights of others or social norms are violated.
Identifier: DOID:12995
Synonyms: behavior disorder; conduct disorders
Parent terms: is a Attention Deficit and Disruptive Behavior Disorders
